Organism: Mus musculus
Source: miEAA, GO Annotations indirect mature

microRNAs (4):
- mmu-miR-124-3p
- mmu-miR-1264-3p
- mmu-miR-181a-5p
- mmu-miR-345-3p

microRNA set: G1 to G0 transition involved in cell differentiation (GO:0070315)
